Organism: Homo sapiens
Source: Orphanet rare diseases and associated genes

Associated genes (2):
- MECOM (MDS1 and EVI1 complex locus): part of a fusion gene, PMID:19357394 PMID:20556821
- RPN1 (ribophorin I): part of a fusion gene, PMID:19357394 PMID:20556821

Disease: Acute myeloid leukemia with inv(3)(q21q26.2) or t(3;3)(q21;q26.2)
A subtype of acute myeloid leukemia with recurrent genetic abnormalities characterized by clonal proliferation of myeloid blasts in the bone marrow, blood and, rarely, other tissues. Bone marrow typically shows small, hypolobated megakaryocytes and multilineage dysplasia. Patients typically present with leukocytosis, anemia, variable platelet counts and a variety of nonspecific symptoms related to ineffective hematopoesis (fatigue, bleeding, bruising, recurrent infections, bone pain) and/or extramedullary site involvement (gingivitis, splenomegaly). High resistance to conventional chemotherapy is reported.
Identifier: ORPHA:402020
Parent terms: is a Acute myeloid leukemia with recurrent genetic anomaly
